# MP:0000496 abnormal small intestine morphology

Organism: Mus musculus
Source: Enrichr library MGI Mammalian Phenotype 2017
Set type: genes associated with a phenotype

Genes (52):
Igf2bp1, Cd36, Hprt1, E2f4, Pax7, Pdgfa, Agr2, Tie1, Shh, Usp22, Fhit, Ep300, Nrip1, Adam17, Ctnnb1, Nfix, Slc51a, Spink1, Cbfa2t2, Bscl2, Ada, Recql4, Slc9a8, Ptk6, Alpl,
Ret, Agpat2, Tcf7l2, Rab8a, Ush1c, Tlx2, Tff1, Pygo2, Thra, Cdx2, Sgpl1, Il6st, Ihh, Nkx2-3, Mertk, Ap1m2, Tox, Abcc4, Soat2, Lipa, Slc5a1, Cftr, Smad4, Bcl2, Ercc5,
Pdx1, B4galt1
